# H3K4me1_CD34 Cultured Cells (part 2 of 2)

Organism: Homo sapiens
Source: Harmonizome dataset Roadmap Epigenomics Histone Modification Site Profiles
Set type: histone modification site profile
Association: gene-histone modification site profile associations by modification of histone near gene in cell or tissue
Measurement: histone DNA-binding by ChIP-seq

Genes, continued:
MIR4787, MIR4792, MIR505, MIR550A1, MIR596, MIR600, MIR636, MIR9-1, MIRLET7A3, MIS12, MISO1, MIXL1, MLKL, MLPH, MMAA, MMP15, MMP16, MMP24, MMP7, MNDA, MOAP1, MOCS2, MOCS3, MOGAT1, MORC2,
MORN2, MOXD1, MPEG1, MPND, MPV17L2, MPZL2, MRAP2, MRE11, MRNIP, MRPL12, MRPL20, MRPL21, MRPL27, MRPL3, MRPL55, MRPL9, MRPS16, MRPS18C, MRPS2, MRPS26, MRPS27, MRPS30, MRPS35, MRRF, MRTO4,
MS4A3, MS4A7, MSGN1, MSH3, MSI1, MSX2, MT1F, MT1X, MT2A, MTARC1, MTERF4, MTF2, MTFR2, MTHFD2L, MTHFS, MTIF2, MTMR2, MTPN, MTRF1, MTRR, MTURN, MTUS1, MTX1, MTX3, MUM1,
MVB12A, MX1, MXD4, MYBL1, MYCBP, MYCBPAP, MYCL, MYG1, MYH16, MYLK-AS1, MYO1D, MYO5A, MYO9A, MYOF, MYOM2, MYOM3, MYRIP, MYZAP, MZT2B, N4BP2, NAA60, NAAA, NACC1, NADK, NAGK,
NALF1, NANOS3, NAPEPLD, NARF, NAT10, NBPF1, NBR2, NCAM2, NCAPD2, NCAPG, NCBP1, NCCRP1, NCF4, NCKIPSD, NCOR1, NCR1, NCS1, NDC80, NDUFA1, NDUFA11, NDUFA13, NDUFA2, NDUFA6, NDUFA9, NDUFAF4,
NDUFB11, NDUFS5, NEBL, NECAP1, NECTIN1, NECTIN3, NEDD9, NEFH, NEFL, NEGR1, NEK10, NEK2, NEK3, NEK5, NEK9, NELFA, NELL1, NEMP1, NEO1, NEU1, NEURL1, NEUROG2, NEXN, NF1, NFATC2,
NFRKB, NGB, NGDN, NGF, NGLY1, NHEJ1, NHLH1, NHLRC1, NHLRC3, NHSL2, NICN1, NICOL1, NID2, NIF3L1, NIFK, NINJ2, NINL, NIPAL1, NIPAL3, NIPBL, NIPSNAP1, NIPSNAP2, NKAIN1, NKAIN3, NKD1,
NKIRAS1, NKX3-1, NKX6-1, NKX6-2, NLN, NLRP12, NLRP14, NLRX1, NMB, NME5, NME6, NMNAT3, NMU, NMUR1, NOC4L, NOL3, NOL6, NOL8, NOP14, NOP16, NOP2, NOS1AP, NOXA1, NPAS1, NPAS2,
NPAS3, NPAT, NPBWR1, NPHP3-AS1, NPHP4, NPNT, NPTX1, NPY, NPY1R, NR1H2, NR1H3, NRAS, NRCAM, NRG2, NRG3, NRP1, NRP2, NRSN1, NSL1, NSMCE2, NSUN7, NT5C, NT5C1A, NT5C3B, NT5DC1,
NT5DC3, NTN4, NTNG2, NTRK1, NTRK3, NTSR2, NUB1, NUBP2, NUDCD2, NUDT14, NUDT16L2P, NUDT17, NUDT6, NUDT8, NUMBL, NUP107, NUP133, NUP188, NUP214, NXN, NXPE3, NXPH1, NXPH2, OAS3, OASL,
OAT, OBI1, OBSL1, OCEL1, ODAD2, ODR4, OFD1, OGDHL, OGFOD3, OGN, ONECUT1, OPA3, OPRD1, OPRK1, OR4D1, OR5A2, OR8B12, ORC2, ORC4, OSBPL7, OSGEPL1, OSGIN1, OSMR, OSR2, OSTM1,
OTOP2, OXGR1, OXR1, OXSM, P2RX5, P2RX5-TAX1BP3, P2RX6P, PA2G4P4, PAAF1, PABPC4L, PACRGL, PACS1, PACSIN1, PACSIN3, PAG1, PAIP2B, PAK1IP1, PALM2AKAP2, PAPSS1, PAQR3, PAQR9, PARD3, PARD6B, PARP14, PARP16,
PARVG, PATJ, PATL2, PBK, PBLD, PBX1, PC, PCCA, PCDH1, PCDH17, PCDH9, PCDHGA10, PCDHGC3, PCED1A, PCLO, PCNP, PCOLCE, PCOLCE2, PCOTH, PCSK7, PDCD11, PDE1A, PDE1B, PDE1C, PDE3A,
PDE4B, PDE9A, PDGFA, PDHA1, PDHB, PDK4, PDP1, PDX1, PDZD7, PEG10, PEG3, PET100, PEX1, PEX11A, PEX13, PEX14, PEX26, PEX3, PEX5, PEX5L, PEX7, PFKL, PFN2, PGAP1, PGAP3,
PGAP4, PGBD1, PGCKA1, PGLYRP2, PGM1, PGM2, PGM2L1, PHACTR2, PHB1, PHC1, PHETA1, PHF11, PHF5A, PHF7, PHF8, PHLDA1, PHLDB3, PHOSPHO2, PHOSPHO2-KLHL23, PHYHIPL, PI16, PIAS3, PICK1, PIEZO2, PIGU,
PIGZ, PIK3CD-AS1, PIK3R2, PIMREG, PIN4, PITPNM3, PJA2, PKD1L3, PKDCC, PKIA, PKMYT1, PLA2G3, PLAAT1, PLAAT5, PLBD1, PLBD2, PLCB2, PLCD3, PLCE1, PLCXD2, PLD3, PLD5, PLEKHA1, PLEKHA3, PLEKHD1,
PLEKHG4, PLEKHH1, PLEKHH2, PLEKHH3, PLEKHO2, PLIN2, PLIN5, PLK4, PLLP, PLOD1, PLOD3, PLPPR1, PLPPR4, PLPPR5, PLSCR3, PLTP, PLXNA2, PMFBP1, PMM2, PNMA2, PNO1, PNPLA4, PNRC2, POC1B, POC1B-GALNT4,
PODN, PODXL, POLD3, POLDIP2, POLE4, POLR1A, POLR1G, POLR2F, POLR2I, POLR2J4, POLR3F, POLR3K, POM121L2, POMK, POMP, POMT2, PON2, PON3, POP4, POP7, POPDC1, POPDC3, PORCN, POU2AF3, POU4F3,
POU6F1, PPARG, PPCS, PPID, PPIL6, PPM1K, PPME1, PPP1R13L, PPP1R1A, PPP1R27, PPP1R36, PPP1R3C, PPP1R42, PPP2R1B, PPP2R3B, PPP2R5E, PPP4R4, PPWD1, PRDM13, PRDM14, PRDM6, PRF1, PRG2, PRICKLE1, PRKAA2,
PRKAR1A, PRKAR1B, PRKCSH, PRKN, PRKRA, PRKRIP1, PROCR, PROKR1, PRORP, PRORSD1P, PROSER1, PRPF3, PRPF31, PRPF40B, PRR12, PRR15, PRR16, PRR7, PRRG1, PRRG4, PRRT1, PRRT3, PRSS12, PRSS2, PRSS22,
PRSS35, PRTFDC1, PRXL2C, PSD3, PSMA3-AS1, PSMA6, PSMC4, PSMD13, PSMD2, PSMG1, PSTK, PSTPIP1, PTAR1, PTCD1, PTCD2, PTCD3, PTCH2, PTCRA, PTGDS, PTGER3, PTGES, PTGR2, PTH2R, PTK7, PTOV1,
PTPDC1, PTPMT1, PTPN18, PTPN23, PTPN5, PTPRB, PTPRD, PTPRH, PTPRS, PTRH1, PTTG1, PTTG1IP, PTX4, PUM2, PUS3, PXDN, PXT1, PYROXD2, QARS, QDPR, QNG1, QPCT, QPCTL, QRFP, QRFPR,
QSER1, R3HCC1L, R3HDM1, RAB11FIP3, RAB11FIP4, RAB17, RAB19, RAB1A, RAB20, RAB28, RAB2B, RAB38, RAB39A, RAB3A, RAB3C, RAB3GAP2, RAB6A, RABEPK, RABGAP1L, RABGEF1, RACK1, RAD1, RAD21L1, RAD51, RAD54L,
RAET1K, RAI14, RALGAPB, RALYL, RAMAC, RAMP2, RANBP9, RANGAP1, RAP1GDS1, RAP2A, RAPGEF4, RAPGEF6, RAPGEFL1, RARB, RARRES1, RARS2, RASA1, RASEF, RASGEF1A, RASGEF1C, RASGRF1, RASL10B, RASL11B, RASSF10, RASSF6,
RASSF7, RAX, RB1CC1, RBFA, RBFOX2, RBIS, RBM10, RBM11, RBM18, RBM20, RBM22, RBM24, RBM38, RBM39, RBM42, RBM43, RBMS3, RBP1, RBP4, RCAN3, RCAN3AS, RCOR3, RDH13, RDM1, RECQL,
REEP1, REEP2, RELN, RENBP, RER1, RERE, RERG, RFESD, RFT1, RFX6, RFXANK, RGL2, RGS17, RGS2, RGS22, RGS7, RHBDD2, RHOA, RHOBTB1, RHPN1, RHPN1-AS1, RIBC2, RIC3, RIC8B, RIGI,
RIIAD1, RIMS2, RIN1, RIOK1, RIOX2, RIPK2, RIPPLY2, RITA1, RMI1, RMP64, RNASEH1, RNASET2, RNF113A, RNF114, RNF135, RNF150, RNF169, RNF180, RNF182, RNF19B, RNF214, RNF217-AS1, RNF32, RNF32-DT, RNF43,
RNF5P1, RNGTT, RNMT, RNU6ATAC, ROR1, ROR2, RPF2, RPL10, RPL13, RPL24, RPL36AL, RPL7, RPP25, RPPH1, RPRM, RPS13, RPS21, RPS23, RPS25, RPS27A, RPS27L, RPS28, RPS3A, RPS6KB1, RRN3,
RSKR, RSL1D1, RSPH4A, RTCB, RTL4, RTL8A, RTN1, RTTN, RUNDC3B, RWDD2A, RWDD3, RXFP3, RYR3, S100A12, S100PBP, SACK1B, SACK1F, SAMD10, SAMD12, SAMD9L, SAMM50, SAMSN1, SANBR, SARAF, SARM1,
SASH1, SAT2, SBK1, SCAND3, SCARB1, SCD5, SCG3, SCIMP, SCIN, SCLT1, SCN1B, SCN4B, SCN5A, SCN8A, SCNM1, SCNN1G, SCPEP1, SCRIB, SCUBE2, SCUBE3, SDC3, SDF2, SDHAP3, SDHD, SDK1,
SDK2, SEC11C, SEC22A, SEC23A, SEC24A, SEC31A, SEC61A2, SEC61G, SEH1L, SEL1L, SELENOF, SELENOI, SELENOK, SELENOM, SELENOP, SELP, SEMA4F, SEMA5B, SEMA6A, SEMA6B, SEMA6D, SENP2, SEPSECS, SEPTIN10, SEPTIN11,
SEPTIN3, SEPTIN5, SEPTIN7P2, SERBP1, SERF2, SERGEF, SERHL2, SERINC1, SERINC4, SERPINB8, SERPINI1, SERTAD2, SERTAD4-AS1, SERTM1, SESN3, SETD6, SETDB1, SEZ6L, SEZ6L2, SFTPA1, SFXN3, SGCB, SGCE, SGF29, SGK1,
SGO1, SGSM3, SGTB, SH2B1, SH2D1B, SH2D5, SH2D7, SH3BGR, SH3BP4, SH3GL2, SH3GL3, SH3RF2, SH3RF3, SHANK3, SHC3, SHE, SHFL, SHISA3, SHISAL2B, SHPRH, SHQ1, SHROOM4, SIAH2, SIK1, SIM2,
SIPA1, SIRPA, SIRPB2, SIRPG, SIRT5, SIRT6, SKA1, SKOR1, SLC10A4, SLC15A1, SLC16A12, SLC16A2, SLC17A5, SLC18B1, SLC1A1, SLC22A17, SLC24A3, SLC25A10, SLC25A12, SLC25A14, SLC25A16, SLC25A18, SLC25A21, SLC25A23, SLC25A24,
SLC25A25, SLC25A27, SLC25A35, SLC25A39, SLC25A4, SLC25A40, SLC25A42, SLC25A44, SLC25A46, SLC25A48, SLC25A5-AS1, SLC26A2, SLC26A5, SLC26A6, SLC26A8, SLC26A9, SLC27A2, SLC27A4, SLC2A10, SLC2A12, SLC2A3, SLC30A10, SLC30A4, SLC30A6, SLC30A7,
SLC35A4, SLC35D3, SLC35D4, SLC35E1, SLC35E3, SLC35E4, SLC35F1, SLC35F3, SLC37A2, SLC38A6, SLC38A9, SLC39A6, SLC39A9, SLC41A1, SLC44A3, SLC46A3, SLC47A1, SLC60A1, SLC66A3, SLC67A2, SLC6A20, SLC8A2, SLC9A2, SLC9A8, SLC9A9,
SLC9B1, SLC9B2, SLC9D1, SLCO2A1, SLEAR, SLF1, SLFN13, SLFN5, SLITRK3, SLITRK5, SMAD9, SMARCA1, SMARCAL1, SMARCC2, SMC1B, SMC2, SMDT1, SMG6, SMIM10L2B, SMIM11, SMIM20, SMIM26, SMIM43, SMO, SMOC1,
SMPD1, SMPD3, SMTNL2, SMYD5, SNAP25, SNCG, SNHG32, SNORA10, SNORA14B, SNORA26, SNORA61, SNORD121A, SNORD18C, SNORD42A, SNORD46, SNORD58C, SNORD65, SNORD68, SNORD75, SNORD76, SNORD83B, SNORD93, SNRNP25, SNRNP48, SNRPD2,
SNX14, SNX15, SNX19, SNX22, SNX25, SNX29P2, SNX32, SNX7, SOBP, SON, SORBS3, SORCS1, SOWAHB, SOWAHC, SOX2, SOX5, SPAG16, SPAG5, SPAG5-AS1, SPAG6, SPAG7, SPATA2, SPATA24, SPATA25, SPATA31G1,
SPATA32, SPATA4, SPATA7, SPATS1, SPCS2, SPEF2, SPG7, SPICE1, SPIN3, SPINDOC, SPMIP4, SPOCD1, SPOCK3, SPR, SPRING1, SPRY3, SPRYD3, SPRYD7, SPSB3, SPSB4, SPTA1, SPTSSB, SRCIN1, SRGAP1, SRP54,
SRP72, SRPK3, SRPRA, SRPX, SRR, SRSF12, SSPN, SSR2, ST20, ST3GAL4, ST3GAL5, ST6GALNAC2, ST7-AS1, ST8SIA1, ST8SIA2, STAC, STAMBP, STARD3, STEAP1, STEAP2, STEAP4, STIP1, STK11IP, STK32A, STK33,
STRADA, STUM, STX12, STX18, STX2, STX8, STXBP2, STXBP4, STXBP6, STYK1, STYX, SUCLG1, SUGP2, SULT1A2, SULT1C4, SUOX, SUPT3H, SUPT6H, SUPV3L1, SUSD4, SUV39H2, SV2B, SV2C, SVEP1, SVIL,
SYCE3, SYDE1, SYMPK, SYN2, SYNC, SYNE2, SYNJ1, SYNJ2BP, SYNJ2BP-COX16, SYS1, SYS1-DBNDD2, SYT1, SYT10, SYT14, SYT17, SYT7, SYT9, SYTL1, SZT2, TACR1, TAF2, TAF3, TAF5L, TAF7, TAF9,
TAFA4, TAMALIN, TANGO6, TAPBPL, TARDBP, TATDN3, TAX1BP3, TBC1D1, TBC1D16, TBC1D17, TBC1D19, TBC1D32, TBC1D7, TBC1D8, TBC1D8B, TBC1D9, TBCB, TBCC, TBCK, TBKBP1, TBX21, TBX3, TBX6, TCEAL1, TCEANC,
TCF24, TCF7, TCN2, TCP11L1, TCTN2, TDP2, TDRD7, TDRKH, TEAD1, TEAD4, TECPR1, TECPR2, TEKT1, TENT5B, TEX264, TEX9, TFAM, TFAP4, TFB1M, TFEC, TFIP11, TFPI2, TFPT, TFR2, TGS1,
THADA, THAP10, THAP2, THAP5, THAP8, THOC1, THOC5, THRB, THSD7A, TIGD3, TIGD6, TIGD7, TIMELESS, TIMM17B, TIMM29, TIMM8B, TIMM9, TJP1, TJP2, TLE2, TLL2, TLR2, TLR3, TLR5, TLR6,
TLR7, TLX1NB, TM9SF1, TM9SF3, TMBIM1, TMC4, TMC5, TMCC3, TMCO4, TMEFF1, TMEFF2, TMEM108, TMEM11, TMEM116, TMEM117, TMEM126A, TMEM126B, TMEM128, TMEM132E, TMEM140, TMEM143, TMEM14B, TMEM150C, TMEM158, TMEM160,
TMEM17, TMEM170B, TMEM171, TMEM176B, TMEM185A, TMEM186, TMEM192, TMEM200B, TMEM202, TMEM216, TMEM219, TMEM220, TMEM229B, TMEM237, TMEM239, TMEM255B, TMEM26, TMEM267, TMEM35B, TMEM38A, TMEM52, TMEM53, TMEM54, TMEM74, TMEM87A,
TMEM9B, TMIE, TMIGD2, TMPPE, TMT1B, TMTC3, TMX2, TMX2-CTNND1, TNFAIP1, TNFRSF18, TNFRSF9, TNFSF13B, TNFSF15, TNFSF4, TNKS, TNKS2, TOMM20L, TOP6BL, TOPBP1, TOX4, TP53, TPP1, TPR, TPRG1L, TPRKB,
TPST1, TRAF3, TRAF6, TRAIP, TRAM1L1, TRAPPC11, TRAPPC13, TRAPPC2, TRAPPC4, TRAPPC9, TREML1, TRERF1, TRHDE, TRIM13, TRIM16, TRIM17, TRIM23, TRIM44, TRIM45, TRIM56, TRIM61, TRIM62, TRIM68, TRIOBP, TRIP13,
TRIR, TRMU, TRNAU1AP, TROAP, TRPC1, TSACC, TSC22D3, TSC22D4, TSEN54, TSGA10, TSHR, TSKU, TSPAN11, TSPAN9, TSPYL3, TSTD2, TTC12, TTC13, TTC19, TTC23L, TTC34, TTC36, TTC39A, TTC8, TTI2,
TTK, TTLL11, TTLL6, TTLL9, TTPA, TTPAL, TUBA1C, TUBB3, TUBB6, TUBE1, TUFT1, TULP3, TUSC3, TUT1, TWIST1, TXN2, TXNDC16, TXNDC17, TXNRD1, TXNRD3, TYW3, TYW5, UACA, UAP1, UBA6,
UBE2C, UBE2K, UBE2R2, UBE3B, UBE3C, UBFD1, UBL5, UBLCP1, UBN2, UBR7, UBTF, UBXN1, UBXN2A, UBXN8, UEVLD, UFL1, UFSP1, UGDH, UGT3A2, UIMC1, ULBP2, ULK3, ULK4, UNC13B, UNC50,
UNC5A, UNQ6494, UPK3B, UQCC1, UQCRQ, URGCP-MRPS24, USE1, USF1, USF3, USP13, USP16, USP18, USP19, USP2, USP28, USP31, USP39, USP40, USP42, USP43, USP46, USP49, UST, UTP15, UTP18,
UTP20, UTP25, UTP4, UTS2B, UVSSA, VAMP4, VAMP5, VAT1, VAV1, VAV2, VAX2, VEGFC, VGLL2, VGLL3, VIPAS39, VIRMA, VLDLR, VMA12, VMA22, VMAC, VNN1, VNN2, VPS11, VPS13B, VPS13D,
VPS28, VPS33A, VPS35L, VPS37D, VPS45, VPS4B, VPS53, VPS9D1, VRK3, VSIG10, VTI1A, VWA2, VWA3B, VWA5B2, WAPL, WARS2, WASF1, WBP11, WDFY1, WDFY3, WDFY4, WDR17, WDR18, WDR19, WDR27,
WDR3, WDR48, WDR6, WDR76, WDR93, WFS1, WIPF2, WIPI1, WIZ, WNT10B, WNT4, WNT7B, WSCD2, WTIP, WWC1, WWC2, WWC2-AS2, WWTR1-AS1, XAB2, XKR4, XKR7, XKR8, XPA, XPC, XPR1,
XRCC1, XRRA1, YARS1, YBX2, YBX3P1, YIPF4, YIPF5, YJU2, YME1L1, YRDC, YTHDF3, YWHAH-AS1, ZAR1, ZBED3, ZBED6, ZBED8, ZBTB17, ZBTB26, ZBTB39, ZBTB42, ZBTB47, ZBTB49, ZBTB8B, ZC2HC1A, ZC3H10,
ZC3H12C, ZC3HAV1L, ZCCHC4, ZCCHC8, ZCCHC9, ZDHHC1, ZDHHC14, ZDHHC15, ZDHHC20, ZDHHC23, ZDHHC6, ZFAND3, ZFAND4, ZFAT-AS1, ZFC3H1, ZFP14, ZFP28, ZFP30, ZFP37, ZFP62, ZFP64, ZFP69, ZFP69B, ZFP82, ZFPM2,
ZFTA, ZG16B, ZHX2, ZHX3, ZIC2, ZIM2, ZKSCAN4, ZKSCAN7, ZMAT5, ZMYM5, ZMYND12, ZNF101, ZNF106, ZNF132, ZNF133, ZNF14, ZNF140, ZNF141, ZNF142, ZNF160, ZNF169, ZNF17, ZNF18, ZNF195, ZNF2,
ZNF204P, ZNF214, ZNF215, ZNF221, ZNF223, ZNF225, ZNF226, ZNF229, ZNF23, ZNF232, ZNF233, ZNF234, ZNF25, ZNF250, ZNF251, ZNF26, ZNF260, ZNF263, ZNF266, ZNF274, ZNF284, ZNF285, ZNF287, ZNF302, ZNF317,
ZNF318, ZNF32, ZNF324B, ZNF331, ZNF333, ZNF335, ZNF33B, ZNF343, ZNF346, ZNF35, ZNF350, ZNF365, ZNF37A, ZNF384, ZNF391, ZNF396, ZNF398, ZNF417, ZNF420, ZNF425, ZNF429, ZNF431, ZNF433, ZNF436, ZNF438,
ZNF440, ZNF441, ZNF45, ZNF468, ZNF470, ZNF471, ZNF473CR, ZNF480, ZNF483, ZNF488, ZNF490, ZNF491, ZNF500, ZNF510, ZNF525, ZNF527, ZNF528, ZNF540, ZNF544, ZNF546, ZNF548, ZNF549, ZNF555, ZNF559-ZNF177, ZNF561,
ZNF564, ZNF565, ZNF566, ZNF568, ZNF571, ZNF573, ZNF577, ZNF578, ZNF579, ZNF580, ZNF584, ZNF592, ZNF594, ZNF597, ZNF600, ZNF613, ZNF614, ZNF619, ZNF620, ZNF629, ZNF641, ZNF653, ZNF660, ZNF665, ZNF667,
ZNF670, ZNF670-ZNF695, ZNF671, ZNF674, ZNF677, ZNF680, ZNF695, ZNF701, ZNF702P, ZNF714, ZNF749, ZNF75A, ZNF76, ZNF763, ZNF772, ZNF778, ZNF780A, ZNF780B, ZNF781, ZNF782, ZNF785, ZNF786, ZNF788P, ZNF790, ZNF793,
ZNF804A, ZNF804B, ZNF808, ZNF81, ZNF813, ZNF816, ZNF816-ZNF321P, ZNF829, ZNF83, ZNF835, ZNF836, ZNF845, ZNF846, ZNF850, ZNF853, ZNF862, ZNF875, ZNF878, ZNF879, ZNF91, ZNF93, ZNHIT1, ZNHIT2, ZNRF2P1, ZPBP,
ZRANB2, ZRANB3, ZSCAN2, ZSCAN23, ZSCAN25, ZSWIM3, ZSWIM5, ZSWIM7, ZW10, ZZEF1, ZZZ3
